Organism: Xenopus tropicalis
Source: Gene Ontology annotations
Aspect: biological process
Evidence codes: IBA biological aspect of ancestor

Genes annotated directly (1):
- hdac10 (histone deacetylase 10): involved in, IBA

GO term: obsolete spermidine deacetylation
OBSOLETE. The modification of acetylspermadine by the removal of acetyl groups.
Identifier: GO:0106048
